# branched-chain alpha-ketoacid dehydrogenase complex

Organism: Xenopus tropicalis
Source: Gene Ontology annotations
Aspect: cellular component
Evidence codes: IBA biological aspect of ancestor; IEA electronic annotation

A multi-enzyme complex that catalyzes the oxidative decarboxylation of branched-chain alpha-ketoacids derived from L-leucine, L-isoleucine, and L-valine to branched-chain acyl-CoAs. The complex comprises multiple copies of three enzymes referred to as E1, E2 and E3: branched-chain alpha-ketoacid dehydrogenase (E1, a heterotetramer of two alpha and two beta subunits), dihydrolipoyl transacylase (E2), and dihydrolipoamide dehydrogenase (E3). Additional proteins may also be present.

Genes annotated directly (3):
- bckdha (branched chain keto acid dehydrogenase E1, alpha polypeptide): part of, IBA
- dbt (dihydrolipoamide branched chain transacylase E2): part of, IEA; IBA
- bckdhb (branched chain keto acid dehydrogenase E1, beta polypeptide): part of, IBA

Identifier: GO:0160157
Synonyms: BCKD complex; BKDH complex
Parent terms: is a alpha-ketoacid dehydrogenase complex; is a transferase complex
